Organism: Mus musculus
Source: miEAA, KEGG mature

microRNAs (152):
mmu-miR-103-3p mmu-miR-10b-5p mmu-miR-125b-5p mmu-miR-3086-3p mmu-miR-1224-5p mmu-miR-29c-3p mmu-miR-126a-5p mmu-miR-804 mmu-miR-466e-3p mmu-miR-203-3p mmu-miR-298-5p mmu-miR-3473a mmu-miR-31-5p mmu-miR-466o-3p mmu-miR-92a-3p mmu-miR-665-3p mmu-miR-1927 mmu-miR-1192 mmu-miR-185-5p mmu-miR-20a-5p mmu-miR-3473d mmu-miR-30e-5p mmu-let-7b-5p mmu-miR-466m-5p mmu-miR-106b-5p
mmu-miR-3074-5p mmu-miR-3085-3p mmu-miR-344f-3p mmu-miR-3106-5p mmu-miR-377-3p mmu-miR-1955-3p mmu-miR-351-5p mmu-miR-466n-3p mmu-miR-24-3p mmu-miR-691 mmu-miR-214-3p mmu-miR-200b-3p mmu-miR-466n-5p mmu-miR-875-3p mmu-miR-5101 mmu-miR-713 mmu-miR-141-3p mmu-miR-741-3p mmu-miR-466k mmu-miR-290a-5p mmu-miR-208a-5p mmu-miR-10a-5p mmu-miR-466i-5p mmu-miR-378a-3p mmu-miR-223-3p
mmu-miR-149-5p mmu-miR-1898 mmu-miR-466c-3p mmu-miR-1936 mmu-let-7e-5p mmu-miR-5110 mmu-miR-669a-3p mmu-miR-467f mmu-miR-151-5p mmu-miR-466f mmu-miR-466i-3p mmu-miR-466m-3p mmu-miR-29b-3p mmu-miR-466l-5p mmu-miR-3074-2-3p mmu-miR-466h-5p mmu-miR-339-5p mmu-miR-125a-5p mmu-miR-150-5p mmu-miR-3473c mmu-miR-1195 mmu-let-7a-5p mmu-miR-1199-5p mmu-miR-1197-3p mmu-miR-342-3p
mmu-miR-200c-3p mmu-miR-301b-3p mmu-miR-466p-3p mmu-miR-669f-3p mmu-miR-3968 mmu-miR-5135 mmu-miR-17-5p mmu-miR-19a-3p mmu-miR-329-3p mmu-miR-669m-5p mmu-miR-181a-5p mmu-miR-669m-3p mmu-miR-3064-5p mmu-miR-362-5p mmu-miR-1960 mmu-miR-878-5p mmu-miR-342-5p mmu-miR-466l-3p mmu-miR-539-3p mmu-miR-101a-3p mmu-miR-129-5p mmu-miR-466j mmu-miR-155-5p mmu-miR-3971 mmu-miR-136-5p
mmu-miR-873a-5p mmu-miR-669n mmu-miR-19b-3p mmu-miR-466q mmu-miR-126a-3p mmu-miR-340-5p mmu-miR-3089-5p mmu-miR-669c-5p mmu-miR-1b-5p mmu-miR-466b-3p mmu-miR-15a-5p mmu-miR-21a-5p mmu-miR-451a mmu-miR-124-3p mmu-miR-3095-5p mmu-miR-3572-3p mmu-miR-26a-5p mmu-miR-425-5p mmu-miR-381-3p mmu-miR-669b-5p mmu-miR-297a-5p mmu-miR-674-5p mmu-miR-143-3p mmu-miR-467g mmu-miR-466d-3p
mmu-miR-669o-3p mmu-miR-466f-3p mmu-miR-706 mmu-miR-466d-5p mmu-miR-199a-3p mmu-miR-9-5p mmu-miR-709 mmu-miR-758-3p mmu-miR-210-3p mmu-miR-5100 mmu-miR-145a-5p mmu-miR-362-3p mmu-miR-7b-5p mmu-miR-292a-5p mmu-miR-495-3p mmu-miR-297b-3p mmu-miR-669a-3-3p mmu-miR-29b-1-5p mmu-miR-466a-3p mmu-miR-182-5p mmu-miR-324-3p mmu-miR-697 mmu-miR-296-3p mmu-miR-338-5p mmu-miR-882
mmu-miR-3093-5p mmu-miR-1896

microRNA set: Fc epsilon RI signaling pathway
